Disease: nephroma
Species: Rattus norvegicus
Database: Alliance of Genome Resources disease annotations
Description: A kidney benign neoplasm that is located in the kidney cortex.
Identifier: DOID:0080615
Synonyms: benign nephroma
Parent terms: is a kidney cortex disease; is a kidney benign neoplasm
Evidence codes: IEA electronic annotation

Associated genes (1):
- Dicer1 (dicer 1 ribonuclease III): implicated via orthology, IEA based on DICER1 (Hsa)
